Gene list: NAB2
Species: Homo sapiens
Database: Harmonizome dataset Pathway Commons Protein-Protein Interactions
Description: NGFI-A binding protein 2 (EGR1 binding protein 2). This gene encodes a member of the family of NGFI-A binding (NAB) proteins, which function in the nucleus to repress transcription induced by some members of the EGR (early growth response) family of transactivators. NAB proteins can homo- or hetero-multimerize with other EGR or NAB proteins through a conserved N-terminal domain, and repress transcription through two partially redundant C-terminal domains. Transcriptional repression by the encoded protein is mediated in part by interactions with the nucleosome remodeling and deactylase (NuRD) complex. Alternatively spliced transcript variants have been described, but their biological validity has not been determined. [provided by RefSeq, Jul 2008] (NCBI Entrez Gene Database, 4665)
Link: http://www.ncbi.nlm.nih.gov/gene/4665
Set type: interacting protein
Association: protein-protein associations from low-throughput or high-throughput protein-protein interaction data
Measurement: association by data aggregation

Genes (11):
- CHD3 (chromodomain helicase DNA binding protein 3)
- CHD4 (chromodomain helicase DNA binding protein 4)
- DGCR6 (DiGeorge syndrome critical region gene 6)
- EGR1 (early growth response 1)
- EGR2 (early growth response 2)
- MAPK3 (mitogen-activated protein kinase 3)
- NEDD9 (neural precursor cell expressed, developmentally down-regulated 9)
- SUMO2 (small ubiquitin like modifier 2)
- TLN1 (talin 1)
- VBP1 (VHL binding protein 1)
- ZMYND19 (zinc finger MYND-type containing 19)
